Organism: Homo sapiens
Source: miEAA, GO Annotations indirect mature

microRNAs (1012):
hsa-let-7a-2-3p, hsa-let-7a-5p, hsa-let-7b-5p, hsa-let-7c-5p, hsa-let-7d-5p, hsa-let-7e-3p, hsa-let-7e-5p, hsa-let-7f-5p, hsa-let-7g-3p, hsa-let-7g-5p, hsa-let-7i-5p, hsa-miR-1-3p, hsa-miR-100-3p, hsa-miR-100-5p, hsa-miR-101-3p, hsa-miR-103a-3p, hsa-miR-105-5p, hsa-miR-106a-3p, hsa-miR-106a-5p, hsa-miR-106b-3p, hsa-miR-106b-5p, hsa-miR-107, hsa-miR-10a-5p, hsa-miR-10b-5p, hsa-miR-1179,
hsa-miR-1182, hsa-miR-1183, hsa-miR-1193, hsa-miR-1199-3p, hsa-miR-1206, hsa-miR-1207-3p, hsa-miR-1207-5p, hsa-miR-122-5p, hsa-miR-1224-3p, hsa-miR-1227-3p, hsa-miR-1228-3p, hsa-miR-1228-5p, hsa-miR-1229-3p, hsa-miR-122b-5p, hsa-miR-1234-3p, hsa-miR-1236-3p, hsa-miR-1236-5p, hsa-miR-1237-3p, hsa-miR-1238-3p, hsa-miR-124-3p, hsa-miR-124-5p, hsa-miR-1247-3p, hsa-miR-1248, hsa-miR-1249-5p, hsa-miR-1250-3p,
hsa-miR-1251-3p, hsa-miR-1252-3p, hsa-miR-1252-5p, hsa-miR-1256, hsa-miR-125b-2-3p, hsa-miR-125b-5p, hsa-miR-126-3p, hsa-miR-1262, hsa-miR-1267, hsa-miR-127-5p, hsa-miR-1273h-5p, hsa-miR-1276, hsa-miR-1277-5p, hsa-miR-1278, hsa-miR-128-3p, hsa-miR-1287-5p, hsa-miR-1288-3p, hsa-miR-129-5p, hsa-miR-1293, hsa-miR-1295b-5p, hsa-miR-1297, hsa-miR-1299, hsa-miR-1301-3p, hsa-miR-1302, hsa-miR-1303,
hsa-miR-1304-3p, hsa-miR-1305, hsa-miR-1307-3p, hsa-miR-130a-3p, hsa-miR-130a-5p, hsa-miR-130b-3p, hsa-miR-130b-5p, hsa-miR-132-3p, hsa-miR-132-5p, hsa-miR-1321, hsa-miR-1323, hsa-miR-1324, hsa-miR-1343-5p, hsa-miR-136-3p, hsa-miR-140-3p, hsa-miR-141-3p, hsa-miR-141-5p, hsa-miR-142-3p, hsa-miR-142-5p, hsa-miR-143-3p, hsa-miR-143-5p, hsa-miR-144-3p, hsa-miR-145-5p, hsa-miR-146a-5p, hsa-miR-1470,
hsa-miR-148b-3p, hsa-miR-148b-5p, hsa-miR-149-3p, hsa-miR-149-5p, hsa-miR-150-5p, hsa-miR-151a-3p, hsa-miR-152-3p, hsa-miR-153-3p, hsa-miR-153-5p, hsa-miR-1537-3p, hsa-miR-1538, hsa-miR-154-5p, hsa-miR-155-3p, hsa-miR-155-5p, hsa-miR-15a-5p, hsa-miR-15b-5p, hsa-miR-16-1-3p, hsa-miR-16-2-3p, hsa-miR-16-5p, hsa-miR-17-3p, hsa-miR-17-5p, hsa-miR-181a-5p, hsa-miR-181b-5p, hsa-miR-181c-5p, hsa-miR-181d-5p,
hsa-miR-182-5p, hsa-miR-1825, hsa-miR-1827, hsa-miR-183-3p, hsa-miR-183-5p, hsa-miR-185-5p, hsa-miR-186-3p, hsa-miR-186-5p, hsa-miR-188-5p, hsa-miR-18a-3p, hsa-miR-18a-5p, hsa-miR-18b-5p, hsa-miR-1909-3p, hsa-miR-190a-3p, hsa-miR-190b-5p, hsa-miR-191-3p, hsa-miR-191-5p, hsa-miR-1910-3p, hsa-miR-1910-5p, hsa-miR-1912-3p, hsa-miR-1913, hsa-miR-192-5p, hsa-miR-193a-3p, hsa-miR-193a-5p, hsa-miR-193b-3p,
hsa-miR-193b-5p, hsa-miR-195-3p, hsa-miR-195-5p, hsa-miR-196a-5p, hsa-miR-196b-3p, hsa-miR-196b-5p, hsa-miR-1976, hsa-miR-199a-5p, hsa-miR-199b-5p, hsa-miR-19a-3p, hsa-miR-19b-3p, hsa-miR-200a-3p, hsa-miR-200a-5p, hsa-miR-200c-3p, hsa-miR-200c-5p, hsa-miR-202-3p, hsa-miR-203a-3p, hsa-miR-203a-5p, hsa-miR-203b-3p, hsa-miR-204-5p, hsa-miR-205-5p, hsa-miR-206, hsa-miR-208a-5p, hsa-miR-208b-5p, hsa-miR-20a-3p,
hsa-miR-20a-5p, hsa-miR-20b-3p, hsa-miR-20b-5p, hsa-miR-21-3p, hsa-miR-21-5p, hsa-miR-211-5p, hsa-miR-2113, hsa-miR-2114-5p, hsa-miR-2116-3p, hsa-miR-2116-5p, hsa-miR-2117, hsa-miR-214-3p, hsa-miR-214-5p, hsa-miR-215-5p, hsa-miR-216a-3p, hsa-miR-216a-5p, hsa-miR-216b-3p, hsa-miR-216b-5p, hsa-miR-217-5p, hsa-miR-218-2-3p, hsa-miR-218-5p, hsa-miR-219b-3p, hsa-miR-22-3p, hsa-miR-22-5p, hsa-miR-221-3p,
hsa-miR-221-5p, hsa-miR-222-3p, hsa-miR-223-3p, hsa-miR-223-5p, hsa-miR-224-3p, hsa-miR-224-5p, hsa-miR-2276-5p, hsa-miR-2277-3p, hsa-miR-2277-5p, hsa-miR-2355-3p, hsa-miR-23a-3p, hsa-miR-23b-3p, hsa-miR-23c, hsa-miR-24-3p, hsa-miR-2467-3p, hsa-miR-25-3p, hsa-miR-26a-1-3p, hsa-miR-26a-2-3p, hsa-miR-26a-5p, hsa-miR-26b-5p, hsa-miR-27a-3p, hsa-miR-27b-3p, hsa-miR-296-3p, hsa-miR-296-5p, hsa-miR-29a-3p,
hsa-miR-29a-5p, hsa-miR-29b-2-5p, hsa-miR-29b-3p, hsa-miR-29c-3p, hsa-miR-301a-3p, hsa-miR-301a-5p, hsa-miR-301b-3p, hsa-miR-302a-3p, hsa-miR-302b-3p, hsa-miR-302c-3p, hsa-miR-302c-5p, hsa-miR-302d-3p, hsa-miR-302e, hsa-miR-302f, hsa-miR-3064-5p, hsa-miR-3065-3p, hsa-miR-3065-5p, hsa-miR-30a-5p, hsa-miR-30b-3p, hsa-miR-30c-1-3p, hsa-miR-30c-2-3p, hsa-miR-30c-5p, hsa-miR-30e-5p, hsa-miR-31-3p, hsa-miR-31-5p,
hsa-miR-3119, hsa-miR-3122, hsa-miR-3123, hsa-miR-3124-3p, hsa-miR-3125, hsa-miR-3127-3p, hsa-miR-3133, hsa-miR-3135b, hsa-miR-3136-3p, hsa-miR-3140-3p, hsa-miR-3144-3p, hsa-miR-3145-3p, hsa-miR-3147, hsa-miR-3148, hsa-miR-3149, hsa-miR-3150b-3p, hsa-miR-3151-5p, hsa-miR-3152-3p, hsa-miR-3158-3p, hsa-miR-3163, hsa-miR-3165, hsa-miR-3168, hsa-miR-3169, hsa-miR-3170, hsa-miR-3179,
hsa-miR-3180-5p, hsa-miR-3182, hsa-miR-3183, hsa-miR-3185, hsa-miR-3187-3p, hsa-miR-3189-5p, hsa-miR-3190-5p, hsa-miR-3191-3p, hsa-miR-3199, hsa-miR-32-5p, hsa-miR-3201, hsa-miR-3202, hsa-miR-320a-3p, hsa-miR-320b, hsa-miR-324-3p, hsa-miR-328-5p, hsa-miR-329-3p, hsa-miR-330-3p, hsa-miR-335-3p, hsa-miR-335-5p, hsa-miR-337-3p, hsa-miR-338-3p, hsa-miR-339-5p, hsa-miR-342-3p, hsa-miR-342-5p,
hsa-miR-34a-3p, hsa-miR-3529-3p, hsa-miR-3606-3p, hsa-miR-361-3p, hsa-miR-3612, hsa-miR-3613-3p, hsa-miR-3613-5p, hsa-miR-3616-3p, hsa-miR-3616-5p, hsa-miR-3618, hsa-miR-3619-5p, hsa-miR-362-3p, hsa-miR-3620-3p, hsa-miR-363-3p, hsa-miR-363-5p, hsa-miR-3646, hsa-miR-3649, hsa-miR-3650, hsa-miR-3652, hsa-miR-3658, hsa-miR-3659, hsa-miR-365a-3p, hsa-miR-365a-5p, hsa-miR-365b-3p, hsa-miR-365b-5p,
hsa-miR-3663-5p, hsa-miR-3664-3p, hsa-miR-3666, hsa-miR-3667-3p, hsa-miR-3668, hsa-miR-367-3p, hsa-miR-3671, hsa-miR-3672, hsa-miR-3674, hsa-miR-3680-3p, hsa-miR-3681-3p, hsa-miR-3688-5p, hsa-miR-3689a-3p, hsa-miR-3689b-3p, hsa-miR-3689c, hsa-miR-369-5p, hsa-miR-3690, hsa-miR-3691-3p, hsa-miR-3692-3p, hsa-miR-3692-5p, hsa-miR-370-3p, hsa-miR-370-5p, hsa-miR-371a-5p, hsa-miR-371b-5p, hsa-miR-372-3p,
hsa-miR-372-5p, hsa-miR-373-3p, hsa-miR-373-5p, hsa-miR-374a-5p, hsa-miR-374b-5p, hsa-miR-374c-5p, hsa-miR-375-3p, hsa-miR-376a-5p, hsa-miR-377-3p, hsa-miR-377-5p, hsa-miR-378a-5p, hsa-miR-382-3p, hsa-miR-382-5p, hsa-miR-383-3p, hsa-miR-3909, hsa-miR-3913-5p, hsa-miR-3916, hsa-miR-3919, hsa-miR-3924, hsa-miR-3926, hsa-miR-3927-3p, hsa-miR-3929, hsa-miR-3936, hsa-miR-3937, hsa-miR-3941,
hsa-miR-3942-3p, hsa-miR-3960, hsa-miR-3973, hsa-miR-410-3p, hsa-miR-411-5p, hsa-miR-412-3p, hsa-miR-423-3p, hsa-miR-423-5p, hsa-miR-424-5p, hsa-miR-425-5p, hsa-miR-4252, hsa-miR-4255, hsa-miR-4257, hsa-miR-4262, hsa-miR-4263, hsa-miR-4264, hsa-miR-4266, hsa-miR-4267, hsa-miR-4268, hsa-miR-4270, hsa-miR-4272, hsa-miR-4276, hsa-miR-4278, hsa-miR-4279, hsa-miR-4282,
hsa-miR-4284, hsa-miR-4287, hsa-miR-429, hsa-miR-4290, hsa-miR-4295, hsa-miR-4298, hsa-miR-4300, hsa-miR-4302, hsa-miR-4306, hsa-miR-431-5p, hsa-miR-4310, hsa-miR-4311, hsa-miR-432-3p, hsa-miR-4325, hsa-miR-4327, hsa-miR-4328, hsa-miR-433-3p, hsa-miR-4330, hsa-miR-4421, hsa-miR-4425, hsa-miR-4426, hsa-miR-4428, hsa-miR-4430, hsa-miR-4432, hsa-miR-4433a-3p,
hsa-miR-4433a-5p, hsa-miR-4435, hsa-miR-4436b-3p, hsa-miR-4436b-5p, hsa-miR-4441, hsa-miR-4445-5p, hsa-miR-4446-3p, hsa-miR-4447, hsa-miR-4455, hsa-miR-4458, hsa-miR-4462, hsa-miR-4465, hsa-miR-4467, hsa-miR-4469, hsa-miR-4470, hsa-miR-4472, hsa-miR-4473, hsa-miR-4474-3p, hsa-miR-4475, hsa-miR-4476, hsa-miR-4477a, hsa-miR-4477b, hsa-miR-4478, hsa-miR-4479, hsa-miR-448,
hsa-miR-4480, hsa-miR-4483, hsa-miR-4484, hsa-miR-4487, hsa-miR-4490, hsa-miR-4494, hsa-miR-4499, hsa-miR-449b-3p, hsa-miR-4500, hsa-miR-4505, hsa-miR-450a-1-3p, hsa-miR-450b-5p, hsa-miR-4510, hsa-miR-4513, hsa-miR-451b, hsa-miR-452-3p, hsa-miR-4521, hsa-miR-4523, hsa-miR-4524a-5p, hsa-miR-4524b-5p, hsa-miR-454-3p, hsa-miR-454-5p, hsa-miR-455-3p, hsa-miR-4632-5p, hsa-miR-4634,
hsa-miR-4635, hsa-miR-4638-3p, hsa-miR-4638-5p, hsa-miR-4644, hsa-miR-4647, hsa-miR-4649-3p, hsa-miR-4651, hsa-miR-4653-3p, hsa-miR-4654, hsa-miR-4658, hsa-miR-4659a-3p, hsa-miR-4659b-3p, hsa-miR-466, hsa-miR-4662b, hsa-miR-4664-5p, hsa-miR-4665-3p, hsa-miR-4667-3p, hsa-miR-4668-5p, hsa-miR-4671-3p, hsa-miR-4672, hsa-miR-4677-5p, hsa-miR-4678, hsa-miR-4680-5p, hsa-miR-4681, hsa-miR-4684-5p,
hsa-miR-4685-3p, hsa-miR-4689, hsa-miR-4690-3p, hsa-miR-4691-5p, hsa-miR-4693-3p, hsa-miR-4695-3p, hsa-miR-4695-5p, hsa-miR-4696, hsa-miR-4701-3p, hsa-miR-4701-5p, hsa-miR-4703-3p, hsa-miR-4705, hsa-miR-4706, hsa-miR-4708-5p, hsa-miR-4711-3p, hsa-miR-4713-5p, hsa-miR-4716-3p, hsa-miR-4716-5p, hsa-miR-4720-3p, hsa-miR-4720-5p, hsa-miR-4722-5p, hsa-miR-4723-3p, hsa-miR-4723-5p, hsa-miR-4724-5p, hsa-miR-4728-5p,
hsa-miR-4731-5p, hsa-miR-4732-5p, hsa-miR-4733-5p, hsa-miR-4735-3p, hsa-miR-4735-5p, hsa-miR-4739, hsa-miR-4740-5p, hsa-miR-4742-3p, hsa-miR-4745-3p, hsa-miR-4747-3p, hsa-miR-4747-5p, hsa-miR-4749-5p, hsa-miR-4753-3p, hsa-miR-4755-3p, hsa-miR-4756-3p, hsa-miR-4756-5p, hsa-miR-4758-3p, hsa-miR-4763-3p, hsa-miR-4768-3p, hsa-miR-4768-5p, hsa-miR-4769-5p, hsa-miR-4770, hsa-miR-4772-3p, hsa-miR-4774-5p, hsa-miR-4775,
hsa-miR-4779, hsa-miR-4781-3p, hsa-miR-4782-5p, hsa-miR-4783-5p, hsa-miR-4784, hsa-miR-4786-3p, hsa-miR-4789-3p, hsa-miR-4789-5p, hsa-miR-4791, hsa-miR-4795-3p, hsa-miR-4797-3p, hsa-miR-4799-3p, hsa-miR-4804-3p, hsa-miR-483-3p, hsa-miR-483-5p, hsa-miR-484, hsa-miR-485-5p, hsa-miR-486-3p, hsa-miR-486-5p, hsa-miR-487a-5p, hsa-miR-487b-5p, hsa-miR-488-5p, hsa-miR-490-3p, hsa-miR-491-5p, hsa-miR-492,
hsa-miR-493-3p, hsa-miR-494-3p, hsa-miR-494-5p, hsa-miR-495-3p, hsa-miR-497-5p, hsa-miR-498-5p, hsa-miR-499b-5p, hsa-miR-5000-5p, hsa-miR-5001-3p, hsa-miR-5002-3p, hsa-miR-5002-5p, hsa-miR-5004-3p, hsa-miR-5007-5p, hsa-miR-5008-5p, hsa-miR-5009-3p, hsa-miR-500b-3p, hsa-miR-5010-3p, hsa-miR-5011-5p, hsa-miR-503-5p, hsa-miR-504-3p, hsa-miR-507, hsa-miR-5088-3p, hsa-miR-5088-5p, hsa-miR-509-3p, hsa-miR-510-3p,
hsa-miR-510-5p, hsa-miR-511-3p, hsa-miR-512-3p, hsa-miR-513a-3p, hsa-miR-513a-5p, hsa-miR-513c-3p, hsa-miR-513c-5p, hsa-miR-514b-5p, hsa-miR-515-5p, hsa-miR-516b-5p, hsa-miR-518c-3p, hsa-miR-5190, hsa-miR-5193, hsa-miR-5195-3p, hsa-miR-5196-3p, hsa-miR-5196-5p, hsa-miR-5197-3p, hsa-miR-5197-5p, hsa-miR-519a-3p, hsa-miR-519b-3p, hsa-miR-519c-3p, hsa-miR-519d-3p, hsa-miR-519d-5p, hsa-miR-519e-5p, hsa-miR-520a-3p,
hsa-miR-520a-5p, hsa-miR-520b-3p, hsa-miR-520c-3p, hsa-miR-520d-3p, hsa-miR-520d-5p, hsa-miR-520e-3p, hsa-miR-520f-3p, hsa-miR-520g-3p, hsa-miR-520h, hsa-miR-522-3p, hsa-miR-524-5p, hsa-miR-525-5p, hsa-miR-526b-3p, hsa-miR-526b-5p, hsa-miR-532-3p, hsa-miR-539-5p, hsa-miR-541-3p, hsa-miR-541-5p, hsa-miR-542-3p, hsa-miR-543, hsa-miR-545-3p, hsa-miR-548ac, hsa-miR-548ae-3p, hsa-miR-548ag, hsa-miR-548ah-3p,
hsa-miR-548ai, hsa-miR-548aj-3p, hsa-miR-548aj-5p, hsa-miR-548am-3p, hsa-miR-548an, hsa-miR-548aq-3p, hsa-miR-548as-3p, hsa-miR-548av-3p, hsa-miR-548av-5p, hsa-miR-548az-5p, hsa-miR-548b-3p, hsa-miR-548ba, hsa-miR-548bb-3p, hsa-miR-548c-3p, hsa-miR-548d-3p, hsa-miR-548e-5p, hsa-miR-548f-5p, hsa-miR-548g-5p, hsa-miR-548h-3p, hsa-miR-548j-3p, hsa-miR-548k, hsa-miR-548l, hsa-miR-548m, hsa-miR-548n, hsa-miR-548o-3p,
hsa-miR-548p, hsa-miR-548s, hsa-miR-548t-5p, hsa-miR-548u, hsa-miR-548x-3p, hsa-miR-548x-5p, hsa-miR-548z, hsa-miR-552-5p, hsa-miR-557, hsa-miR-5580-5p, hsa-miR-5582-3p, hsa-miR-5583-3p, hsa-miR-5584-3p, hsa-miR-5586-3p, hsa-miR-5588-3p, hsa-miR-5588-5p, hsa-miR-5589-3p, hsa-miR-5589-5p, hsa-miR-5591-5p, hsa-miR-562, hsa-miR-564, hsa-miR-568, hsa-miR-5685, hsa-miR-5688, hsa-miR-5692a,
hsa-miR-5693, hsa-miR-5694, hsa-miR-5695, hsa-miR-5696, hsa-miR-5697, hsa-miR-5698, hsa-miR-5699-3p, hsa-miR-5699-5p, hsa-miR-570-3p, hsa-miR-570-5p, hsa-miR-5706, hsa-miR-573, hsa-miR-574-5p, hsa-miR-576-3p, hsa-miR-577, hsa-miR-578, hsa-miR-5787, hsa-miR-579-3p, hsa-miR-580-5p, hsa-miR-582-5p, hsa-miR-583, hsa-miR-584-5p, hsa-miR-588, hsa-miR-590-3p, hsa-miR-590-5p,
hsa-miR-593-3p, hsa-miR-595, hsa-miR-603, hsa-miR-607, hsa-miR-6072, hsa-miR-6074, hsa-miR-6077, hsa-miR-6079, hsa-miR-608, hsa-miR-6083, hsa-miR-6086, hsa-miR-6088, hsa-miR-6124, hsa-miR-6127, hsa-miR-6128, hsa-miR-6129, hsa-miR-613, hsa-miR-6130, hsa-miR-6131, hsa-miR-6133, hsa-miR-6134, hsa-miR-615-3p, hsa-miR-615-5p, hsa-miR-616-5p, hsa-miR-619-5p,
hsa-miR-624-5p, hsa-miR-626, hsa-miR-629-3p, hsa-miR-630, hsa-miR-634, hsa-miR-636, hsa-miR-638, hsa-miR-640, hsa-miR-642a-5p, hsa-miR-646, hsa-miR-649, hsa-miR-6499-3p, hsa-miR-650, hsa-miR-6504-3p, hsa-miR-6504-5p, hsa-miR-6507-3p, hsa-miR-6509-3p, hsa-miR-651-3p, hsa-miR-651-5p, hsa-miR-6510-5p, hsa-miR-6511a-5p, hsa-miR-6512-3p, hsa-miR-6512-5p, hsa-miR-6513-3p, hsa-miR-6513-5p,
hsa-miR-6514-3p, hsa-miR-6516-5p, hsa-miR-652-5p, hsa-miR-654-3p, hsa-miR-654-5p, hsa-miR-655-3p, hsa-miR-656-3p, hsa-miR-659-3p, hsa-miR-660-3p, hsa-miR-660-5p, hsa-miR-661, hsa-miR-664b-3p, hsa-miR-665, hsa-miR-670-3p, hsa-miR-6715a-3p, hsa-miR-6715b-3p, hsa-miR-6717-5p, hsa-miR-6720-5p, hsa-miR-6721-5p, hsa-miR-6722-3p, hsa-miR-6722-5p, hsa-miR-6724-5p, hsa-miR-6726-5p, hsa-miR-6731-3p, hsa-miR-6731-5p,
hsa-miR-6732-3p, hsa-miR-6732-5p, hsa-miR-6733-3p, hsa-miR-6734-3p, hsa-miR-6735-5p, hsa-miR-6736-3p, hsa-miR-6736-5p, hsa-miR-6737-5p, hsa-miR-6741-3p, hsa-miR-6742-3p, hsa-miR-6742-5p, hsa-miR-6745, hsa-miR-6747-5p, hsa-miR-6748-3p, hsa-miR-6748-5p, hsa-miR-6749-3p, hsa-miR-6752-3p, hsa-miR-6754-3p, hsa-miR-6754-5p, hsa-miR-6755-3p, hsa-miR-6755-5p, hsa-miR-6756-3p, hsa-miR-6756-5p, hsa-miR-6758-3p, hsa-miR-6758-5p,
hsa-miR-676-3p, hsa-miR-6760-5p, hsa-miR-6766-5p, hsa-miR-6768-3p, hsa-miR-6769a-5p, hsa-miR-6769b-3p, hsa-miR-6769b-5p, hsa-miR-6770-5p, hsa-miR-6771-3p, hsa-miR-6773-3p, hsa-miR-6773-5p, hsa-miR-6776-5p, hsa-miR-6777-3p, hsa-miR-6778-3p, hsa-miR-6779-5p, hsa-miR-6780a-3p, hsa-miR-6780a-5p, hsa-miR-6782-5p, hsa-miR-6785-5p, hsa-miR-6786-5p, hsa-miR-6787-3p, hsa-miR-6788-3p, hsa-miR-6788-5p, hsa-miR-6789-3p, hsa-miR-6790-3p,
hsa-miR-6790-5p, hsa-miR-6791-3p, hsa-miR-6792-3p, hsa-miR-6793-3p, hsa-miR-6794-5p, hsa-miR-6795-5p, hsa-miR-6796-5p, hsa-miR-6797-5p, hsa-miR-6799-5p, hsa-miR-6804-3p, hsa-miR-6805-5p, hsa-miR-6806-5p, hsa-miR-6807-5p, hsa-miR-6809-3p, hsa-miR-6811-3p, hsa-miR-6812-5p, hsa-miR-6814-5p, hsa-miR-6816-3p, hsa-miR-6817-3p, hsa-miR-6818-3p, hsa-miR-6818-5p, hsa-miR-6819-3p, hsa-miR-6819-5p, hsa-miR-6821-3p, hsa-miR-6825-5p,
hsa-miR-6826-3p, hsa-miR-6826-5p, hsa-miR-6829-3p, hsa-miR-6831-5p, hsa-miR-6832-3p, hsa-miR-6832-5p, hsa-miR-6833-3p, hsa-miR-6835-3p, hsa-miR-6836-3p, hsa-miR-6837-3p, hsa-miR-6838-3p, hsa-miR-6838-5p, hsa-miR-6840-3p, hsa-miR-6842-3p, hsa-miR-6845-3p, hsa-miR-6847-5p, hsa-miR-6849-3p, hsa-miR-6852-3p, hsa-miR-6853-3p, hsa-miR-6854-3p, hsa-miR-6855-3p, hsa-miR-6855-5p, hsa-miR-6856-3p, hsa-miR-6856-5p, hsa-miR-6858-5p,
hsa-miR-6859-5p, hsa-miR-6864-3p, hsa-miR-6866-3p, hsa-miR-6867-3p, hsa-miR-6867-5p, hsa-miR-6868-3p, hsa-miR-6870-3p, hsa-miR-6870-5p, hsa-miR-6873-3p, hsa-miR-6873-5p, hsa-miR-6874-3p, hsa-miR-6875-3p, hsa-miR-6876-3p, hsa-miR-6876-5p, hsa-miR-6877-3p, hsa-miR-6879-3p, hsa-miR-6879-5p, hsa-miR-6881-3p, hsa-miR-6882-5p, hsa-miR-6883-3p, hsa-miR-6883-5p, hsa-miR-6884-5p, hsa-miR-6885-3p, hsa-miR-6885-5p, hsa-miR-6886-3p,
hsa-miR-6887-5p, hsa-miR-6890-3p, hsa-miR-6890-5p, hsa-miR-6891-3p, hsa-miR-6892-3p, hsa-miR-6892-5p, hsa-miR-6893-3p, hsa-miR-6895-3p, hsa-miR-7-1-3p, hsa-miR-7-2-3p, hsa-miR-7-5p, hsa-miR-708-5p, hsa-miR-7106-3p, hsa-miR-7106-5p, hsa-miR-7107-5p, hsa-miR-7109-3p, hsa-miR-7109-5p, hsa-miR-7110-3p, hsa-miR-7111-3p, hsa-miR-7111-5p, hsa-miR-7113-3p, hsa-miR-7151-3p, hsa-miR-7152-3p, hsa-miR-7154-5p, hsa-miR-7155-3p,
hsa-miR-7155-5p, hsa-miR-7157-5p, hsa-miR-7158-3p, hsa-miR-7161-3p, hsa-miR-7161-5p, hsa-miR-718, hsa-miR-744-3p, hsa-miR-758-5p, hsa-miR-761, hsa-miR-765, hsa-miR-766-3p, hsa-miR-769-5p, hsa-miR-7702, hsa-miR-7703, hsa-miR-7704, hsa-miR-7843-5p, hsa-miR-7848-3p, hsa-miR-7852-3p, hsa-miR-7853-5p, hsa-miR-7855-5p, hsa-miR-7856-5p, hsa-miR-7974, hsa-miR-7977, hsa-miR-8052, hsa-miR-8053,
hsa-miR-8054, hsa-miR-8055, hsa-miR-8060, hsa-miR-8063, hsa-miR-8066, hsa-miR-8072, hsa-miR-8073, hsa-miR-8074, hsa-miR-8080, hsa-miR-8085, hsa-miR-8485, hsa-miR-873-3p, hsa-miR-875-3p, hsa-miR-876-3p, hsa-miR-877-3p, hsa-miR-885-3p, hsa-miR-887-5p, hsa-miR-889-5p, hsa-miR-891a-3p, hsa-miR-892b, hsa-miR-892c-5p, hsa-miR-9-5p, hsa-miR-920, hsa-miR-922, hsa-miR-92a-1-5p,
hsa-miR-92a-3p, hsa-miR-92b-3p, hsa-miR-92b-5p, hsa-miR-93-3p, hsa-miR-93-5p, hsa-miR-934, hsa-miR-935, hsa-miR-938, hsa-miR-939-5p, hsa-miR-940, hsa-miR-942-5p, hsa-miR-98-5p

microRNA set: PDZ domain binding (GO:0030165)
